Organism: Homo sapiens
Source: Harmonizome dataset GeneRIF Biological Term Annotations
Set type: biological term
Association: gene-biological term associations from literature-supported statements describing functions of genes
Measurement: association by literature curation

Genes (20):
MYOCD, GJB2, CNST, CALHM1, GJC3, GJC1, MEF2A, ITGA1, TRPV4, PGR, GJA3, GJB1, GJD3, GJA4, MEF2C, TJP1, ITGB1, ITGA5, GJA1, GJA5

Gene list: connexins
